# mandibulofacial dysostosis, Guion-Almeida type

Organism: Rattus norvegicus
Source: Rat Genome Database disease ontology annotations
Evidence codes: ISO sequence orthology

A syndrome characterized by progressive microcephaly, micrognathia, microtia, dysplastic ears, preauricular skin tags, speech delay, significant developmental delay, midface and malar hypoplasia.

Genes annotated directly (1):
- Eftud2 (elongation factor Tu GTP binding domain containing 2): ISO from OMIM; ISO from ClinVar PMID:16199547; ISO PMID:22305528

Identifier: DOID:0080196
Synonyms: growth and mental retardation, mandibulofacial dysostosis, microcephaly, and cleft palate; mandibulofacial dysostosis-microcephaly syndrome; mandibulofacial dysostosis with microcephaly; MFDGA; MFDM; MFDM syndrome
Parent terms: is a autosomal dominant disease; is a intellectual disability; is a microcephaly; is a syndrome; is a Mandibulofacial Dysostosis
